Organism: Homo sapiens
Source: DGIdb

Targets (4):
- CDK4 (cyclin dependent kinase 4): TTD
- CDK6 (cyclin dependent kinase 6): TTD
- MTOR (mechanistic target of rapamycin kinase): TTD
- SMO (smoothened, frizzled class receptor): TTD

Compound: PMID25726713-Compound-47
